# Meckel syndrome 13

Organism: Rattus norvegicus
Source: Rat Genome Database disease ontology annotations
Evidence codes: ISO sequence orthology

A Meckel syndrome that is characterized by occipital encephalocele, polydactyly, polycystic kidneys, micrognathia, contractures, and perinatal lethality and that has material basis in homozygous or compound heterozygous mutation in the TMEM107 gene on chromosome 17p13.

Genes annotated directly (1):
- Tmem107 (transmembrane protein 107): ISO from OMIM

Identifier: DOID:0080253
Synonyms: Meckel syndrome, type 13; MKS13
Parent terms: is a autosomal recessive disease; is a Meckel syndrome; is a polycystic kidney disease; is a polydactyly; is a Encephalocele
